TOE1 (target of EGR1, exonuclease)
Homo sapiens, TransmiR v3, ChIP-seq

Level 1: binding at a predicted promoter (68):
hsa-mir-10395, hsa-mir-10396a, hsa-mir-12119, hsa-mir-12136, hsa-mir-1244-1, hsa-mir-1302-10, hsa-mir-1302-2, hsa-mir-1302-3, hsa-mir-188, hsa-mir-1909, hsa-mir-218-2, hsa-mir-22, hsa-mir-2467, hsa-mir-26b, hsa-mir-3132, hsa-mir-3150a, hsa-mir-330, hsa-mir-337, hsa-mir-362, hsa-mir-3648-2, hsa-mir-3691, hsa-mir-3928, hsa-mir-4276, hsa-mir-4440, hsa-mir-4441,
hsa-mir-4530, hsa-mir-4645, hsa-mir-4669, hsa-mir-4690, hsa-mir-4706, hsa-mir-4716, hsa-mir-4746, hsa-mir-4756, hsa-mir-4761, hsa-mir-4793, hsa-mir-484, hsa-mir-4999, hsa-mir-5004, hsa-mir-500a, hsa-mir-500b, hsa-mir-501, hsa-mir-502, hsa-mir-5087, hsa-mir-5088, hsa-mir-5188, hsa-mir-5194, hsa-mir-532, hsa-mir-548s, hsa-mir-548z, hsa-mir-5584,
hsa-mir-5690, hsa-mir-585, hsa-mir-612, hsa-mir-6132, hsa-mir-615, hsa-mir-616, hsa-mir-632, hsa-mir-636, hsa-mir-6506, hsa-mir-660, hsa-mir-665, hsa-mir-6737, hsa-mir-6796, hsa-mir-6829, hsa-mir-6859-2, hsa-mir-7-3, hsa-mir-8089, hsa-mir-922

Level 2: binding at a promoter supported by high-throughput data (109):
hsa-mir-6766, hsa-mir-3618, hsa-mir-6516, hsa-let-7f-1, hsa-mir-140, hsa-mir-555, hsa-mir-4651, hsa-mir-6859-1, hsa-mir-5089, hsa-mir-648, hsa-mir-4485, hsa-mir-6816, hsa-mir-5582, hsa-mir-4511, hsa-mir-1306, hsa-mir-130b, hsa-mir-106b, hsa-mir-3611, hsa-mir-3654, hsa-mir-6797, hsa-mir-3614, hsa-mir-5009, hsa-mir-6759, hsa-mir-4263, hsa-mir-5585,
hsa-mir-591, hsa-mir-4755, hsa-mir-877, hsa-mir-361, hsa-mir-4804, hsa-mir-1303, hsa-mir-2909, hsa-mir-6825, hsa-mir-6824, hsa-mir-5001, hsa-mir-3163, hsa-mir-8072, hsa-mir-5094, hsa-mir-324, hsa-mir-940, hsa-mir-6125, hsa-mir-6776, hsa-mir-4646, hsa-mir-6769a, hsa-mir-6856, hsa-mir-4723, hsa-mir-3121, hsa-let-7i, hsa-mir-6802, hsa-mir-93,
hsa-mir-1302-11, hsa-mir-3677, hsa-mir-3115, hsa-mir-548a-3, hsa-mir-320b-2, hsa-mir-6751, hsa-mir-1229, hsa-let-7d, hsa-mir-4750, hsa-mir-6859-3, hsa-mir-6878, hsa-mir-3940, hsa-mir-4685, hsa-mir-6831, hsa-mir-25, hsa-mir-600, hsa-mir-548aw, hsa-mir-378d-2, hsa-mir-186, hsa-mir-620, hsa-mir-1236, hsa-mir-4775, hsa-mir-7976, hsa-mir-6875, hsa-mir-6755,
hsa-mir-6879, hsa-mir-3137, hsa-mir-4745, hsa-mir-7106, hsa-mir-548d-1, hsa-mir-4641, hsa-mir-6803, hsa-mir-33a, hsa-mir-3655, hsa-mir-664a, hsa-mir-6806, hsa-mir-301b, hsa-mir-1254-1, hsa-mir-6719, hsa-mir-3909, hsa-mir-6791, hsa-mir-4444-1, hsa-mir-4647, hsa-mir-548f-3, hsa-mir-4695, hsa-mir-1290, hsa-mir-499a, hsa-mir-6515, hsa-let-7a-1, hsa-mir-3917,
hsa-mir-6804, hsa-mir-8086, hsa-mir-4744, hsa-mir-5697, hsa-mir-4655, hsa-mir-611, hsa-mir-32, hsa-mir-3160-1, hsa-mir-6866
